GO term: negative regulation of intrinsic apoptotic signaling pathway in response to DNA damage by p53 class mediator
Species: Gallus gallus
Database: Gene Ontology annotations
Description: Any process that stops, prevents or reduces the frequency, rate or extent of intrinsic apoptotic signaling pathway in response to DNA damage by p53 class mediator.
Identifier: GO:1902166
Synonyms: down regulation of intrinsic apoptotic signaling pathway in response to DNA damage by p53 class mediator; down-regulation of intrinsic apoptotic signaling pathway in response to DNA damage by p53 class mediator; downregulation of intrinsic apoptotic signaling pathway in response to DNA damage by p53 class mediator
Parent terms: is a regulation of intrinsic apoptotic signaling pathway in response to DNA damage by p53 class mediator; is a negative regulation of intrinsic apoptotic signaling pathway in response to DNA damage; is a negative regulation of intrinsic apoptotic signaling pathway by p53 class mediator
Regulates: negatively regulates intrinsic apoptotic signaling pathway in response to DNA damage by p53 class mediator
Aspect: biological process
Evidence codes: IBA biological aspect of ancestor; IEA electronic annotation

Genes annotated directly (1):
- CD74 (CD74 molecule): involved in, IBA; IEA

Genes annotated directly: involved in, IEA (6):
- ATAD5 (ATPase family, AAA domain containing 5)
- KDM1A (lysine demethylase 1A)
- MIF (macrophage migration inhibitory factor)
- SIRT1 (sirtuin 1)
- TRIAP1 (TP53 regulated inhibitor of apoptosis 1)
- ZNF385A (zinc finger protein 385A)
